# thrombospondin complex

Organism: Gallus gallus
Source: Gene Ontology annotations
Aspect: cellular component
Evidence codes: IEA electronic annotation

A homotrimeric or homopentameric glycoprotein that functions at the interface of the cell membrane and the extracellular matrix through its interactions with proteins and proteoglycans, such as collagens, integrins and fibronectin, to regulate matrix structure and cellular behaviour.

Genes annotated directly (2):
- THBS1 (thrombospondin 1): part of, IEA
- THBS2 (thrombospondin 2): part of, IEA

Identifier: GO:1990341
Parent terms: is a extracellular protein-containing complex; part of non-collagenous component of interstitial matrix
